Organism: Homo sapiens
Source: MSigDB 2026.2.Hs, Human Phenotype Ontology

Members (59):
- ABAT (4-aminobutyrate aminotransferase)
- FIG4 (FIG4 phosphoinositide 5-phosphatase)
- FKTN (fukutin)
- CHRNA1 (cholinergic receptor nicotinic alpha 1 subunit)
- ATRX (ATRX chromatin remodeler)
- ATP1A3 (ATPase Na+/K+ transporting subunit alpha 3)
- TSHR (thyroid stimulating hormone receptor)
- MPV17 (mitochondrial inner membrane protein MPV17)
- GGPS1 (geranylgeranyl diphosphate synthase 1)
- PNPO (pyridoxamine 5'-phosphate oxidase)
- ASPA (aspartoacylase)
- CHRND (cholinergic receptor nicotinic delta subunit)
- UBA1 (ubiquitin like modifier activating enzyme 1)
- TSPYL1 (TSPY like 1)
- LAMA2 (laminin subunit alpha 2)
- KDM6A (lysine demethylase 6A)
- CTNND2 (catenin delta 2)
- ATP5F1A (ATP synthase F1 subunit alpha)
- FTO (FTO alpha-ketoglutarate dependent dioxygenase)
- COQ9 (coenzyme Q9)
- TRIP4 (thyroid hormone receptor interactor 4)
- ALPL (alkaline phosphatase, biomineralization associated)
- SIM1 (SIM bHLH transcription factor 1)
- SYT2 (synaptotagmin 2)
- IFT56 (intraflagellar transport 56)
- SEMA5A (semaphorin 5A)
- HACD1 (3-hydroxyacyl-CoA dehydratase 1)
- NDUFS8 (NADH:ubiquinone oxidoreductase core subunit S8)
- AK2 (adenylate kinase 2)
- ASAH1 (N-acylsphingosine amidohydrolase 1)
- VPS13B (vacuolar protein sorting 13 homolog B)
- OPA1 (OPA1 mitochondrial dynamin like GTPase)
- SNRPN (small nuclear ribonucleoprotein polypeptide N)
- CRYAB (crystallin alpha B)
- EXOSC9 (exosome component 9)
- SCN4A (sodium voltage-gated channel alpha subunit 4)
- CHAT (choline O-acetyltransferase)
- LAMA3 (laminin subunit alpha 3)
- GFPT1 (glutamine--fructose-6-phosphate transaminase 1)
- RYR1 (ryanodine receptor 1)
- LAMB2 (laminin subunit beta 2)
- KMT2D (lysine methyltransferase 2D)
- IGHMBP2 (immunoglobulin mu DNA binding protein 2)
- ZNF699 (zinc finger protein 699)
- TPM3 (tropomyosin 3)
- DST (dystonin)
- PEX1 (peroxisomal biogenesis factor 1)
- COL13A1 (collagen type XIII alpha 1 chain)
- PPP1R21 (protein phosphatase 1 regulatory subunit 21)
- PEX19 (peroxisomal biogenesis factor 19)
- LYRM4 (LYR motif containing 4)
- VARS1 (valyl-tRNA synthetase 1)
- COLQ (collagen like tail subunit of asymmetric acetylcholinesterase)
- RAPSN (receptor associated protein of the synapse)
- NIPBL (NIPBL cohesin loading factor)
- MECP2 (methyl-CpG binding protein 2)
- CHRNE (cholinergic receptor nicotinic epsilon subunit)
- MUSK (muscle associated receptor tyrosine kinase)
- MAGEL2 (MAGE family member L2)

Gene list: HP_ABNORMAL_CRY
Abnormal cry. Any anomaly of the vocalizing of an infant's crying, i.e.,the typically loud voice production that is accompanied by tears and agitation. []
Exact source: HP:0025429
